Organism: Homo sapiens
Source: Enrichr library Rummagene signatures
Set type: gene sets mined from supplementary tables of open-access papers
Resource: https://rummagene.com/

Labelled up (172):
ABCC4, ADGRE2, ADGRE5, AGPAT3, AHSA1, ALG3, AMPD2, ANO2, APOA4, CALML4, CAMKMT, CCDC124, CCDC78, CD320, CDCA7L, CFAP70, CGREF1, CHCHD10, CHKA, COQ8A, DCAF4, DCAF4L1, DCAF4L2, DCTPP1, DDX10,
DENND2D, DGAT2, DGKD, DIS3L, DLL3, DPP7, DPYSL5, DUSP2, ECE2, EEF1AKMT1, EEF1E1, ESF1, EXOSC5, EXOSC9, FAM216A, FARSB, FOS, GEMIN5, GLRX5, GLS2, GP2, GPD1L, HLF, HP, HPR,
HS3ST3A1, HS6ST2, HSPBAP1, HSPE1, ICAM5, IL17D, IPO4, ISOC2, ITPR1, JPH1, KICS2, KLF16, KLRG2, LAS1L, LELP1, LHX6, LRRC61, LYPD6, MBLAC2, METTL1, MICU1, MMP16, MMP25, MNT, MON1A,
MPHOSPH10, MRTO4, MTERF3, MTFP1, NDUFAF4, NEFH, NIP7, NLE1, NOC4L, NOL6, NOP14, NR2C2AP, OAF, OR10H1, OR10H2, OR10H5, OR7C1, OR7C2, P2RX5, P3H4, PCOLCE2, PES1, PIGW, PIM2, PLA2G4A,
PLD6, PMM2, POLR1E, POLR1G, PPRC1, PRAP1, PRELID3A, PRMT3, PRR3, PRR7, PUS1, PUS3, PUS7, PUS7L, QSOX2, QTGAL, QTRT1, REPIN1, RPP40, RPTOR, RPUSD4, RRP12, RRP15, RRP9, S100A10,
SAC3D1, SCFD2, SHISA9, SIX3, SLC19A1, SLC25A15, SLC25A22, SLC25A26, SLC27A2, SLC29A4, SLC6A15, SMYD5, SORD, SPATC1L, SPPL2C, TAF4B, TAF5, TECTB, TFB2M, TGFBRAP1, TMEFF2, TMEM132B, TMEM201, TMEM97, TOP1MT,
TRMT1, TRNAU1AP, TSFM, TSSC4, TTYH2, TWNK, UBE3D, UBIAD1, UNG, USE1, UTP14A, UTP14C, UTP15, VPS9D1, VWA3B, WDR4, WDR43, WDR83, ZNF420, ZNF593, ZNF667, ZNRD2

Gene set: PMC9404532-NIHMS1788564-supplement-Supplementary Tables 1-8.xlsx-Supp Table 6-MYC UP V1 UP
Study: PMC9404532
